Corneodesmosomes in Atopic Dermatitis
Homo sapiens, Enrichr library Elsevier Pathway Collection

Set type: genes taking part in a curated pathway
Resource: http://www.transgene.ru/disease-pathways/

Genes (19):
CDH1, CDSN, CTNNB1, DSC1, DSC2, DSC3, DSG1, DSG2, DSG3, DSP, JUP, KLK14, KLK5, KLK7, PKP1, PKP2, PKP3, PKP4, SPINK5
